Organism: Homo sapiens
Source: GTRD 20.06 (part 8 of 8)
Method: at least one ChIP-seq meta-cluster of the factor in the promoter, -1000 to +100 bp from the transcription start site

Bound genes, continued:
CCT6A, FAM110C, LMTK3, EEF1DP5, LASP1, NF2, NEBL, AC026785.3, ENSG00000255121, LINC01443, MRPL21, CECR3, RFC4, CEP120, ZBTB44-DT, UQCRB-AS1, AP003498.1, MIDN, AC147067.1, AKR1B10P2, C1QTNF1-AS1, IER2, ENSG00000186184, CDCA3, NDC80,
ZNF514, ENSG00000229862, TIGD2, NINL, MIR4281, VPS9D1-AS1, CDR2L, ARSB, PRPF8, GPR55, SV2B, CFAP69P1, COL5A1, HYAL1, MIXL1, MED22, MIR1245B, EIF4H, RRP1, ENSG00000215296, TIMM8B, MYORG, DNAAF1, CENPX, ZBTB18,
AL583722.1, ENSG00000273106, GLP2R, AL354813.1, POMGNT2, ATG2A, PPP1R1B, SNORA14B, CDK5RAP2, DNMT1, FCGRT, DLGAP1-AS6, CFAP91, ENSG00000259712, AREG, TMPRSS3, DAAM1, VLDLR-AS1, CAB39L, CACNG8, GGCT, SNORD6, TLE1, EML2-AS1, GBGT1,
DLL4, CLYBL-AS2, VGLL3, LINC01728, NIPAL3, DYRK1A, UTP6, PGK1, ENSG00000224167, CGN, ENSG00000269516, AL513314.2, AC068025.1, ZNF436, ENOX1, KREMEN2, ASGR1, KIF20B, MAPK7, GBP1, AP003469.3, SLC22A23, STX17, SNORA18, AC105390.1,
WFDC21P, PYGL, GRHL2, AC092119.3, ENSG00000205534, H2BC8, DLK2, SUMO1, CFAP206, ATF6, COBL, SDHD, ENSG00000229048, KLHDC3, AC022916.4, ZNF449, DKK3, MMADHC-DT, MAU2, MIR3921, DDB1, LOC107986749, ENSG00000267598, TAPBP, AC016383.1,
AQP1, ENSG00000254140, DGKK, SRSF8, AL161729.3, NUB1, MIR345, ZNF432, KRT18P46, GRK2, AC027575.2, KBTBD6, IDI1, AC104532.2, LINC02475, RORC, LEF1-AS1, ANKRD27, YEATS4, ESS2, CRKL, SNX1, FPGS, RALB, LINC01634,
LCN8, SEC23A, APOOL, MAP3K13, UBE2F, FAM169BP, ERCC4, VEGFC, GALNT16, EXOSC5, CSTPP1, RNF10, PPCDC, LOC105371956, BLMH, ENSG00000271414, CCDC30, LINC03052, ERGIC3, SMC1A, SOWAHD, PGBD5, ITGA3, KANK1-AS1, TLCD4-RWDD3,
NHS, USP46-DT, MTND2P18, FAM177B, SLC8A3, LINC02863, TFEB, EPN1, SPRTN, OR5B15P, DEGS1, AC025171.4, EPHA1, SPON2, NACC2, G6PC3, JAZF1, DNAJC28, CYP4F3, ATP11C, IDH1, TTC39B, ZNF135, ENSG00000236017, SNORA73A,
IGF2BP3, MIER1, ENSG00000257464, SEC61A1, VPS37C, TRMT1L, MIR5093, USP53, AL031773.1, MUC3A, ENSG00000270419, GASK1B, PIGK, PAFAH1B1, ENTREP2, YIF1A, ARRDC3-AS1, SUSD5, NR3C1, KLK9, MIR3929, HSF2, ATP6V1G1, BAG1, UBL5,
MIR3939, CBR1, USP36, AL359397.1, GARIN2, AL590787.1, MEIG1, ECI2, SCARA5, RNF5, ZNF234, MIR8073, RPL32P30, PLPPR3, STUB1-DT, LAT, SPRED3, AC121764.1, ENSG00000255139, KLHL25P1, ANKZF1, SEC16A, ANXA2, AL590644.1, CORO1C,
PPIL3, FMN1, MIR31HG, ATP2C1, ENSG00000230695, RASGEF1B, SMS, CCDC157, CATSPERD, FKBP1A, B3GNT4, ZNF821, CLDND1-AS1, EIF3I, CRTAM, ADIRF, MARCKS, AC009902.3, UCN2, FZD4, LINC02055, ENSG00000279212, SLC25A53, SNORA81, RHPN1-AS1,
AC005618.1, ENSG00000203761, AC005840.2, GSDMD, ZNF618, TRIB2, MYCBPAP, AL023693.1, FERRY3, PMFBP1, ZNF444, LINC02265, TROAP, NDUFAF2, ENSG00000255054, LINC02366, MIR7111, WFDC1, SBDS, ENSG00000279591, COLGALT1, DMGDH, LITATS1, IKBKE, LSM2,
MIR7151, ENSG00000270775, ENSG00000267188, ERMP1, ENSG00000250929, ENSG00000227120, AC023137.1, C17orf67, DMBX1, ASAH1, ENSG00000271361, PAFAH1B3, DDI2, RAB3IP-DT, AC099684.3, USP21, PRMT5-DT, GABARAP, TUT4, ATP5MJ, ENSG00000273541, ENSG00000226570, VWA8, RPS27, SRGAP2,
PHF14, MAEA, RNU6-703P, ENSG00000258311, PTGS2, UBR2, AGO2, STRC, MTND4LP1, SERPINA6, GANAB, ENSG00000185168, MRPS11, ENSG00000226366, ZNF844, AC104232.2, PLBD2, SFTA2, SH3GLB2, AC068789.1, ENSG00000273084, RRM2B, RPS4X, AC040170.1, ZNF222,
ENSG00000242770, VIM, MIR338, RNU6-648P, SNORD49A, AP003419.3, ENSG00000257953, ENSG00000253468, LRCH3, RAB17, KLHL3, H2BC7, AC015813.1, ENSG00000269352, ENSG00000218180, TBC1D2, ENSG00000257723, ZNF253, ZNF705A, ARID1A, SLC2A14, ENSG00000259300, SLC60A1, FGF13, SLC31A2,
ARMC7, MAFF, AC007834.1, LLGL2, LINC00632, TBX2, ENSG00000227248, GOT1, GUCY1A1, PHLPP2, ENSG00000245750, PRCD, MFAP4, LOC124903074, PKN3, MRPS5, SMKR1, LOC105376713, ENSG00000282870, MPP1, ATL3, TRAJ23, SLC35B4, AL162231.2, AL049597.2,
DIPK2A, RACGAP1, DDX5, CTNNB1, SMCO3, DUS3L, MKI67, TWNK, MORC2, PDE4B, AL359979.1, U8, VASH1, IFI27L2, NDUFV2, SLC7A8, PGGT1B, PIGL, MOCS2-DT, DHRS2, CCDC121, FBXO34, LDAF1, PKN2, NBPF14,
SMAD1, TMEM244, SRD5A3-AS1, LINC00687, LOLI1, RABAC1, ST6GALNAC2, RIF1, ENSG00000279859, MIR5188, ENSG00000217801, SERINC1, LINC00454, GGT5, BCAN-AS2, COX8A, SCARNA2, CFAP54, ENSG00000245904, TMEM63A, AC011518.1, HPAT5, AC112236.2, CNTN4-AS2, TRAPPC5,
ABCA2, CRACD, DRAM2, ENSG00000267321, ENSG00000276185, HEPHL1, GMDS, AC007952.6, RRBP1, TMEM235, LOC124903422, MIR4289, AC005355.1, GIPC1, BRD10, XRN2, NDUFAF7, ENOX2, ITGAV, TRIM2, MIR1-1HG, LOC105371508, CALCOCO2, CCDC83, ENSG00000267332,
TBC1D17, DUSP23, CHM, ENSG00000149557, TTI1, PSEN2, TSPAN8, PSMB8-AS1, PAK6-AS1, CELSR1, LRFN3, REC8, OVGP1, CENPB, FANCD2, GRB2, RNU6-406P, AL596247.1, ZCCHC2, TIMMDC1, LINC01703, CBX1, ENSG00000274884, PTBP3, PLP2,
BAIAP2L1, ABI3BP, SPC24, PPFIA2-AS2, AC025271.3, ZNF75A, ANKRD54, CMKLR2, RASAL2, PLPP5, RASSF6, TEX19, MIR2117HG, FLRT2, ENSG00000273217, AP001157.1, AC091962.1, PPP4R1, MIR4795, FAM86GP, LINC00165, CRIM1, RPL26, ZNF500, LINC01011,
CLDN12, SCAND1, NIPBL, PMF1-BGLAP, PSMG3-AS1, DLX2-DT, AFMID, ENSG00000228801, AC006504.7, IL22RA1, ENSG00000254286, TATDN3, RCN1, AP002893.1, GPC4, CNNM2, WNK1, LOC124908064, SKAP2, XPOT, SAA4, PDCD7, ZNF579, ENSG00000242911, AC011445.1,
MARF1, TRA2A, GRK3-AS1, C15orf62, HOPX, CENPS, RNF32, MAPT-IT1, TDP1, PRKX, ZNF71, MDC1, POLR3G, MIR542, PPP3CA-DT, MAP9, LMOD1, RNF115, RAB6B, NEIL2, AP3S2, SPEG, ZNF236, ZNF160, ZNF443,
CHGB, HCP5, ENSG00000250634, HAVCR1, PLSCR1, CPZ, ENSG00000283580, ENSG00000233270, NXN, B4GALNT2, ZNF446, IKZF1, MCPH1, OVOL2, AC009950.1, LINC02532, STOX1, SKOR1-AS1, GTF2H1, TRAPPC10, LOC124906346, IER3, G2E3, SBSPON, MED15P9,
C21orf91, BEND7, SLC22A4, CACNG6, ENTREP1, RPRM, LYRM4, PVT1, COX16, ENSG00000224680, AC025437.4, HEXA-AS1, TMC7, TLCD3A, C1orf226, COMMD4, SBNO1, TRAPPC6B, POFUT1, ENSG00000262583, CEP128, CA12, AL121820.2, USP15, SKIL,
ENSG00000280232, RRP7A, KRT16, BCAR1, IL21R, GALK1, FMNL1, GSTCD, AC254629.1, TAT-AS1, C15orf61, MED15, GNAI2, ENSG00000251003, AC138512.1, XRCC2, APC, AC103952.1, RNA5SP180, FANCE, ABHD18, CCNYL2, CAPN11, AC084398.2, NDUFA12,
AC005013.1, MIR106AHG, GBP4, TIAL1, NUDCD1, LINC01348, CAVIN1, ALG1L1P, ENSG00000268293, LEMD3, IRAK1, PRKAB1, ENSG00000253395, PODNL1, BNC1, AL513412.1, HHEX, DPY19L2P3, ENSG00000249786, TMEM255B, ENSG00000236333, AZI2, ENSG00000267436, ENSG00000283619, ZNF207,
ORM1, AL136301.1, MYL12-AS1, ENSG00000279766, FAM133GP, ENSG00000272277, CBLIF, HS3ST6, ENSG00000250343, SYT8, HSF4, MT-RNR1, IFT88, ENPP3, ZDHHC17, LOC124902062, PGLS-DT, BISPR, LOC101927410, CCR5AS, ARSD, PRKAR1B, LSS, NCOA4, ENSG00000279962,
USP9X, PLEC, PEX14, NRXN2, KBTBD7, STIM1, ZNF445, TBC1D30, PDE4A, MTHFS, GORAB-AS1, INKA1, HYI, DCLRE1C, GTF2H3, PPIAP64, KMT2D, JAKMIP2-AS1, RPL9P24, PPP1R14B, ITPKA, FOXD1, ENSG00000231294, TMEM8B, PCYT2,
AC108673.3, PREP, SECISBP2L, CASP6, CDRT8, KDM2A, NRSN2-AS1, SNORD14D, DOCK4, MIR3661, AC138057.1, ENSG00000274500, ENSG00000271349, RNFT2, TMEM51-AS1, RCN3, TCAIM, ENSG00000273654, DPY19L2P1, APBB2, HLA-E, IREB2, TRAJ2, CDC34, ZNF704,
LOC124904441, ENSG00000280254, AKAP11, HMGCS1, IAH1, CYB5R4, RCC2, ZNF213, ENSG00000265257, VAV1, RMND1, SDC3, GABPA, LINC00898, PIP4P2, AC067930.1, CHTF8, OPN4, NSDHL, CRISP3, AC010336.1, DNAJC25-GNG10, ANKRD12, ENSG00000230385, PLEKHB2,
THAP3P1, ORC5, AC020891.1, SNORD27, AC010319.3, AC004817.3, LINC03050, BOD1L1, NOP53, CIART, HEIH, SF3A1, HNRNPR, ENSG00000248375, UNG, AC125603.3, ZNF785, SETD3, NPPC, VWA5B2, TOP3A, PLBD1, NUP98, TPM1, ENSG00000249209,
NOAZFP, CLCN7, AL117378.1, EPB41L5, TTLL3, RELL2, PRRT3-AS1, RBM26-AS1, CD300A, LOC102724023, LINC01134, ENSG00000267048, GOPC, CTSH, ENSG00000233124, LOC105370024, LOC730098, TEP1, MFF-DT, TM2D1, AC007250.1, AL391095.1, ANKRD29, SNORD46, VILL,
RIOK1, SYTL1, NUDT4, XPOTP1, RBM11, SGTB, LINC02154, MMP24, RN7SL592P, AL590666.3, EMC8, SLC25A44, AC092295.1, ADAT1, AP5B1, ENSG00000226756, BPIFB1, TMX2, NFIC, TPBGL, KHSRP, ERCC6, RXRA, NTN3, ENSG00000226819,
ARHGEF10L, ZDHHC14, POP1, MIR4733, LOC101928565, CNGA3, AC118754.2, VTRNA1-2, SAMD12, MCRIP1, MICB, AL109976.1, SLC35G1, GREB1L-DT, ZNF365, MTMR9, AC006483.2, AC005921.2, ATP5PF, FABP3, NSFL1C, EPYC, KLHDC4, CEP170, CACNA2D1,
VAV3-AS1, CPSF7, ENSG00000266473, ENSG00000233868, MAPK15, COL4A1, STXBP3, PQBP1, NSD3, TSPAN31, NAPB, H2AC20, ZNF772, METTL16, MIR548AL, WDR97, TMEM18-DT, RAPGEFL1, TSPAN2, TMOD1, MRPS27, COXFA4, OGT, USP28, UBQLN1-AS1,
ZDHHC16, BABAM2, TUBGCP2, SEMA6C, PRR29, AC093503.2, STT3A, L34079.3, CPNE3, NDUFB4, ENSG00000234261, ENSG00000236750, RPLP1P3, BMAL1, ZBTB35, AL080276.2, MEMO1P4, ADAMTS6, DENND5B, BLTP2, RNF214, AL136309.4, AL592146.1, HMGB3P27, TRNT1,
LMNB2, BANP, ENSG00000267314, ENSG00000253618, NEU1, ENSG00000273184, SOS2, ABCA6, SPINK6, UQCRH, SNORA6, AHNAK2, NEDD4L, KIF14, ENSG00000270149, USP46, GDA, HEATR5B, ENSG00000272282, AC073263.1, LEPROT, ISYNA1, AL139424.1, TUBAP10, ENSG00000234690,
TEX26-AS2, CSF2, GDAP1, GATC, ADAMTS12, CTXN1, ANKRD20A5P, ENSG00000242602, ENSG00000258446, PTPRC-AS1, ENSG00000272436, ZNF833P, ZNF468, LGALS7B, LOC124904332, AC239868.3, GPR155, CYLD-AS1, SNX16, ENSG00000214999, LINC01833, TRAV12-2, ROM1, U2AF1L4, HIBADH,
RFK, F13A1, ZIK1, PUS10, MOSPD2, MALT1, FGB, RITA1, CPAMD8, VPS33B-DT, AC132872.2, ARLN, AC010997.2, EVA1A, PCGF3-AS1, FGFR1, PRR4, ZFP41, ENSG00000231856, PET117, BCRP8, GON7, JUP, ENSG00000268133, SKIC3,
IER3IP1, RBM11P1, B3GNT5, ENSG00000239828, HOXD3, ENSG00000234816, ENSG00000239552, AC022916.1, NIBAN3, ENSG00000259755, NKPD1, MIR3649, NR2F2-AS1, FBXO32, PRSS56, MSANTD3, MID2, GJA3, AC106028.4, BTBD8, ORC3, CXCL6, MPND, FAF2, IGHMBP2,
GARIN1B, UTP14A, LINC00620, PPP1R12C, MGAT2, RNVU1-2A, RNFT1-DT, CRELD1, GXYLT1, LINC01331, LINC02293, TMBIM6, CLN8-AS1, HDHD5, MIS12, CTPS2, COL4A2, EXTL2, UMPS, TMEM201, CSE1L-DT, INSIG1-DT, ENSG00000228709, GTF3C2, LPAR6,
TRPC6P7, ENSG00000270504, PROM2, CALB1, PABPC4-AS1, AC126178.1, MMP17, JMJD4, NUTM2B-AS1, ENSG00000130201, MIR3196, RNF213, GRPEL2, MTG1, BCDIN3D, EXD3, LOC100419668, LGALS9C, RTEL1-TNFRSF6B, AC090607.5, DHH, USP18, RNF126, TENM2, MXD1,
H2AX, UIMC1, TTC39C-AS1, PALMD, CASK, MIR549A, SSNA1, CDPF1, ZNF219, LINC01750, KIAA2013, RNU6-304P, ENSG00000264845, DUTP3, RFXAP, ENSG00000182057, RABIF, MEF2C-AS2, LINC01143, TCERG1L, PDE8A, FBXL8, AC092130.1, HDAC3, AL360268.1,
MTMR14, AL445307.1, SNX5, EHMT2, MED1, LINC02453, INTS12, ENSG00000279364, CEP85, CBL, LAPTM4B, KLHL21, KLF7, PHACTR1, TNIP1, MIR8052, MRPL40, CLOCK, C1orf21-DT, RBM28, CDK11A, RASGRP2, THNSL2, HDAC2, AL645941.3,
XKR5, M6PR, MMADHC, ZNF786, H2AZ1, NPC1, NDST1, ENSG00000283156, ZNF549, RBM22, AL109811.4, RNU6-1178P, RPL7AP60, ENSG00000251537, TDRKH, ICMT-DT, ENSG00000259899, UPK2, SNORD54, ENSG00000272645, RPS25, ILKAP, LINC02321, MIR3659, MAGI1,
ASNSD1, ABCC1, ABCA7, TP53BP2, LINC01356, MAPK12, YPEL3-DT, RNU7-84P, COQ7-DT, AC010463.3, TXNRD2, MCCC1, POPDC2, ERGIC1, ARHGAP19, ADORA2A, ENSG00000257800, NKIRAS2, LINC02912, SHROOM1, LSM10, MED11, ETV5, PRKAB2, PCED1B,
RBBP8, ENSG00000278987, STXBP6, ARL14, GTSF1, YTHDC1, AC009088.3, LINC01915, OTUD4, SNORD37, RPS23P3, ZNF57, PEAR1, GGCX, FOSB, ENSG00000271991, ZEB2, LUC7L2, AC015802.5, ENSG00000258503, ADAMTS7, FBXO25, P2RY8, NOL9, KAT5,
ENSG00000271538, ENSG00000225935, TMEM132A, C4BPAP2, TTC7A, CCDC71L, IDNK, ANKHD1, WFS1, AC025262.1, PITX1-AS1, GVQW3, ZNF543, CATSPERQ, ENSG00000228236, DNAJB13, RHBDF2, QRICH2, ZNF674-AS1, TNS3, HOXA4, TXNDC17, IMMT, RAP1B, MPIG6B,
NAA60, ENSG00000215146, COPB1, KRTAP2-4, DUT, SNORA78, YPEL3, AL445649.1, ENSG00000226472, IRF1, OSER1-DT, ABHD15, ENSG00000280161, CBARP, ATP5F1B, GPR19, TSPAN9, AL139118.1, AXIN2, ENSG00000158169, IKZF5, PEMT, FZR1, KCNT2, ACOD1,
ZNF644, AC142472.1, PPP3R1, ENSG00000269749, H2AJ, AVPR1B-DT, ENSG00000229539, SMARCE1, ATG16L1, SRGN, CLK1, NOC3L, ENSG00000255790, MTPN, PGGHG, ENSG00000271335, FAM20B, ENSG00000279040, GJB2, AC246785.3, FXYD2, MIR194-2HG, FALEC, ENO3, CMTM3,
TMEM217, LOC613206, ENSG00000279836, RAET1L, EXOC3, TEX38, DGKI, DHPS, TMC1, HPS6, AC092920.1, MSRB2, ENSG00000283196, SLC35A5, LINC02980, SMAD5, AC092140.1, C19orf33, ZNF761, COPS6, AP005262.2, FNIP1, C9orf78, MAML3, DENND5B-AS1,
RNF152, NUDCD2, CYP3A5, RAB40A, BACH2, CIAO3, IRF2, PIMREG, DAAM2, SARNP, AC012409.4, CS, SLC12A5-AS1, OSBPL9P3, AKT2, SLC25A19, KRT4, ZNF721, ERLEC1, ENSG00000251151, ENSG00000254255, CHD6, ZFP14, SP3, SLC66A2,
RNU6-433P, WDFY1, DPAGT1, SCUBE1-AS1, AL080317.1, ZNF286B, RMP64, ENSG00000276057, STIL, RPL3L, NEK9, KATNIP, SUPV3L1, ARHGAP27, SIRT2, STAMBP, H3C4, SCAI, EEIG1, NACC1, ENSG00000283390, PCNP, SNCB, UBE2E1, FABP12,
KLHL32, CCDC107, ENSG00000279925, SWSAP1, ABHD5, GAB3, MBD1, TNPO3, SNORA16A, RAVER2, PRICKLE2-AS3, TNS1, RFT1, YARS2, ENSG00000237892, RPS19BP1, ATP6V1B1-AS1, MGAT4A, ABHD17B, CCNP, MRPL57, FAM204A, ENSG00000279160, MIR5588, AL118558.3,
MPHOSPH10, PALS2, ALOXE3, H4C2, RALGAPB, TMEM64, PACS2, AL133330.1, PCSK7, PCM1, SNORA21, MED25, MYT1L, ANAPC16, DNAJC3, SKA2, LINC02476, LRRC8A, ENSG00000233491, POP4, KAT7, PIWIL2, SLC43A1, AC005329.2, EMC7,
NEMF, LYPD4, RFTN1, WDFY3, ENSG00000213888, RHOBTB2-AS1, RNU6-999P, POLR2K, TNRC6A, RN7SL434P, AC091820.2, CD99, ENSG00000231441, UBE2Z, LGALS8-AS1, BCAS1, LRRN2, TLDC2, DPH5, SDF4, PCDHAC2, DR1, KNSTRN, PABPN1, BIVM,
ZNF600, ARHGEF12, ENSG00000254906, MRPL32, MRPL53, ZNF619, PRKAG3, EBF3, SOS1, AC092807.2, TMEM125, HBP1, QTMAN, MRM2, SLC7A2, DNAJB11, THAP6, CCN5, ENSG00000151067, TRMT13, MAP2K6, DSEL-AS1, ATG10, ENSG00000266282, MIB1,
MAML2, CFLAR-AS1, ENSG00000235408, SOCS7, HSPA5, PCBP2, TMEM168, ADCY6, POLR2J4, ITK, ENSG00000236751, MTFR2, CFAP61, ZGRF1, CAPZB, RPA1, ENSG00000266086, USP45, TLCD5, PHKG2, IFT70B, RAB2A, AL359182.1, FARP1, HDLBP,
LARGE2, THBS1, ATP6V1FP1, CCDC88C-DT, NIPAL2, H6PD, PSME3IP1, PDPK1, DNAJC1, SCAF4, LINC02869, POLR2L, HAGHL, TNFSF12-TNFSF13, ENSG00000230155, ZNF236-DT, ENSG00000262097, ECHDC2, MED30, NDUFAF3, IZUMO1, PDXK, STAMBPL1, MAGEF1, LPP-AS2,
LOC105372705, ZNF74, SPEF1, SNORD114-12, MAP3K9-DT, ENSG00000225746, ENSG00000279631, IRF7, FBXL16, C5orf34, AC023669.1, LSM6, INTS13, BUD31, OSBPL7, SLC39A3, EXTL3, CRELD2, LINC02841, CGNL1, ENSG00000225675, TUBB2BP1, FAM53A, B3GAT1, TMEM253,
ENSG00000237784, CPAP, ENSG00000270699, DXO, CTSV, ATN1, ENSG00000261215, ARPC2, ENSG00000259288, YAE1-DT, TM7SF3, GALNT7, ENSG00000261439, SPAG9, TNNC2, ENSG00000228737, PAH, ZNF823, PSMB1, PLAAT3, MIR5582, VRTN, ZNF780A, JKAMP, C17orf114,
ENSG00000246877, ENSG00000265451, ABRAXAS1P1, SNORD48, ZNF43, SLC60A2, PHPT1, C11orf96, GTF2IP12, RUSC1-AS1, DIMT1, SNRPC, ZFP90, ZNF141, THSD4, ZNF749, KDM1A, NUP214, KSR2, RTEL1, CADM1, ENSG00000267477, FBL, ZRANB3, GTPBP2,
LINC01770, KRT7, SKP2, MAP2K1, ENSG00000259370, LINC01780, SF3B2, AC244453.3, FAR2-AS1, EFNB1, SERINC5, FHDC1, MIR4799, PSMC1, KRTAP5-AS1, SCARNA16, RUNDC3A, AC007991.2, GADD45G, FYB1, CAMK2N1, NDUFB2, AZGP1, FOXN4, MOV10,
AP000879.1, GRTP1, ATP5F1E, KCNT1, EMP3, C8orf44, SAMD9, SLC9A4, LOC124900414, ENSG00000268942, RCC2-AS1, ENSG00000229585, IFT172, MOGS, AC078776.1, MIR377, WDR5B-DT, FBLN2, RBM23, SOX6, PCED1A, MEX3B, IMPDH1, CABLES1, USP41P,
LYRM2, MINPP1, TANC1, UBL4A, SEPTIN9, RNVU1-21, CD82, SELENOF, BUB3, LTK, MARK4, AGTR1, ENSG00000277922, ZNF346, SHROOM3, OGFOD2, IVD, WDR43, AP005062.1, CLEC2D, STX16-NPEPL1, HCG25, SYS1-DBNDD2, AL021408.1, EVA1A-AS,
ENSG00000253477, GPA33, PPP1R9B, RNASEK-C17orf49, NETO2, LOC102723566, ENSG00000279140, STXBP5L, ZFAT, RNF43, BBS5, LINC02325, RIPK1, ZSWIM8, ORMDL3, EYA3, AC069079.1, H2BC15, TXNL4A, USP4, WDR73, FIRRM, MIR4713HG, SHOC2, ENSG00000226965,
DNMT3A, LOC124900425, MIR132, LINC00629, TAF11, FANCG, ENSG00000256861, SLC30A9, MPZ, MAP4K5, AL118522.1, ENSG00000280139, RWDD2B, KCP, SENP8, MSANTD2, ALDH1A2, MASTL, AC008608.2, NUDT13, ENSG00000245552, LRRC46, GGTLC2, TBX15, SLC16A14,
AC092747.1, MPST, TMX4, CEP20, TMEM9, PARP4, FADD, HS1BP3, PPP1R9A, AC012055.1, TMEM106A, EDDM13, ENSG00000279275, ABHD14B, AL022310.1, SLC16A1, EGR3, LINC00901, TRAF3, NBPF3, TSPAN3, AC008734.2, ENSG00000274322, AL499627.1, ENSG00000250299,
VPS50, NT5C, ENSG00000266955, CDK20, MTCL2, CCNT1, CCN1, SMAP2, AC097358.2, NDUFA9, GCNT2, AC003988.1, MUC15, TMEM268, MYO1B, FLVCR1-DT, ZFYVE26, KPNA7, RASSF5, L3MBTL2, AC084036.1, ZNF697, GLTC1, LINC02882, DIPK1B,
NDUFC2-KCTD14, CHKB, ME3, AC114489.1, FABP6, LINC03014, LINC02693, RGMA, RWDD3, AL121759.2, AHNAK, AL590133.1, KPNA5, CXCL1, CSF2RA, KRIT1, SNORD82, AL591845.1, KCNV1, AFAP1-AS1, ENSG00000272980, EPPK1, ENSG00000237438, GPR180, ENSG00000253997,
CIZ1, EXOSC8P1, CDIP1, CBR3-AS1, SMIM2-AS1, GFI1B, ENSG00000251285, GATD1, BHLHE41, CHIC2, SLC38A1, RRAS, ENSG00000257680, UGDH-AS1, RAB3B, ENSG00000250330, DDX39B-AS1, AC090559.2, CLGN, RBL1, TEX10, C1R, MORN1, SLAIN2, RABGAP1,
SLC1A5, A2ML1, RAB33B, PTENP1, AGER, ENSG00000282278, AL033504.1, ENSG00000254842, ATG12, ENSG00000253172, TBC1D4, UBE2F-SCLY, PRDM8-AS1, ABCC4, DGKH, KLF11, VASP, FBXO15, YWHAG, ENSG00000260806, ADNP, AL138733.2, GRK6, CAPS2, SPHK1,
ENSG00000105889, TUBA1A, RIC1, SH2B1, DPP7, STK4, FHAD1, FGGY, HADHB, ARVCF, AL162713.1, CACUL1, GPR141, ENSG00000271714, RCC1, DUSP14, ENSG00000229334, FAM138E, RGMB, FANCD2OS, BEAN1, ENSG00000270069, CALM1, TXLNB, CEP57L1,
ZNF793-AS1, PHF8, WDR54, LPCAT4, IL17RC, PIDD1, SET, AC011455.1, ISG20L2, METTL25B, STPG1, KIAA1549, FABP5P5, ENSG00000238220, AC015871.4, AL512274.1, RANBP3-DT, NIPSNAP2, ENSG00000256004, ENSG00000249934, SIRPG-AS1, DTX2, IKBKG, SCN1B, PRCP,
GAU1, STX7, GTF2H5, EMC10, CHCHD1, MDP1, UNC5A, ERP44, SNORA73B, MRGPRD, ZNF767P, ENSG00000267173, BBS2, ALDH4A1, GPBAR1, ZDHHC20, FAM43B, ENSG00000280064, CEP89, ABHD14A, KLHL9, SKI, TNFRSF14, SFTA1P, RAC3,
TM7SF2, NDUFAF8, ENSG00000267426, FGF22, DNAAF11, NEK2, ENSG00000280890, ENSG00000237620, TRAF7, AL354919.2, ARSL, LOC101927253, FAR2, PLRG1, SNX13, ENSG00000283663, RABGAP1L-DT, MIR3065, TPBG, ENSG00000215452, AC144450.1, ENSG00000238266, LINC01829, OSBPL10, PLLP,
WDR47, DQX1, AC004771.3, TNS4, LINC00896, LINC00910, CSNK1G2, ENSG00000280426, PART1, ENSG00000267526, ENSG00000228288, AC068987.2, PCOLCE2, ARHGEF18, NDUFV1, ENSG00000278400, AC124283.1, ADPRS, CDK17, AC078929.1, NFIA-AS1, MRPL18, KDSR, HNRNPAB, HEATR4,
LINC01482, ARHGAP40, ZNF607, CLIC4, MINCR, FN3KRP, NT5DC2, VPS4A, MIR762HG, RPUSD4, LDLR, TMEM203, RAC2, LRIG2-DT, ENSG00000226683, AL353708.3, CSTF1, MTMR2, YTHDC2, ENSG00000269014, ENSG00000236352, LRP4, CHCHD7, AC013468.1, TUBA1C,
HOXA-AS3, TMSB4XP4, RASSF2, ENSG00000270136, ENSG00000254067, FKTN-AS1, GRAMD1C, RNU6-387P, ENSG00000224043, RN7SL454P, GRAMD2A, SNORA3A, SRPRB, RBM45, ENSG00000237879, CALM3, ENSG00000279742, NUDT21, CIT, SESN3, JRK, ENSG00000253695, MED13, MRPS35, ENSG00000235491,
ENSG00000213160, R3HDM1, LAMB3, DGUOK-AS1, KCTD17, ADARB2, GLO1, LSP1, AL138899.1, ENSG00000228261, COX20, TMEM134, LOC124906348, RPS14, ENSG00000237301, ATRX, NUP153, ANKRD19P, PANK3, CHST13, EID2B, LINC02290, RPS10P13, SRSF9, VPS4B,
HYOU1, ZNF302, CARF, TBX6, PABIR2, ENSG00000282527, BBLN, TMEM232, NXF1, PYM1, SLC9A2, ENSG00000235214, MYH10, YEATS2, STAC, LOC105371773, TMEM38A, SCAND3, VAC14, IL20, EIF3B, ENSG00000257155, IFI30, PLA2G6, ENSG00000272853,
KIDINS220, RAB32, AC090539.1, ATP5IF1, CNOT8, ZNF266, TMCC2, ZCCHC17, COA7, AC020978.4, FAM13C, ADGRL2, PDCD2, SLC8A1, ZNF214, TOPBP1, ENSG00000215447, RN7SKP119, RBPMS-AS1, ZNF92, CELF1, ST3GAL4, PLXNA4, STARD10, PPP1R14C,
UBE4B, RN7SL26P, ENSG00000233246, ENSG00000225521, MYO1E, ENSG00000279825, S100A13, H2AC16, U62317.2, MAPRE2, MAD2L1, SHPK, ENSG00000260658, RPS6KA1, RIPOR1, AL391095.3, MARCHF6, FUT3, RPS4XP16, ZFYVE27, ZDHHC23, LOC105372710, ZBTB11, LINC01280, NELFCD,
SNX8, ZBP1, SMIM13, CCDC82, XPNPEP3, MLPH, ENSG00000279988, CYP2D6, TMEM63B, SPRR1B, ZNF37A, ENSG00000256083, GPRC5A, DDERMMAL, MIR4482, BRD2, AMH, CCSAP, RPS20P23, DLX1, AC015967.1, UQCRBP2, AC242426.3, ENSG00000233664, AL390037.1,
AC040934.1, ENSG00000236347, LNPK, GLYR1, GALNT11, TIGD4, CYB561D1, PES1, SLC16A13, KRTAP10-12, INPP5J, ENSG00000243479, PEX26, DNAAF19, RWDD4, AC024267.6, HTRA3, ZCCHC7, SNORD114-21, SIRT4, AC078980.1, CLK3, MRPS21, ZNF598, AC023043.4,
IQANK1, SKOR1, AKAP12, FASTKD4, ENSG00000279253, AQP4, RAB5A, MYH9, POMK, PFN4, ENSG00000228917, RPL6, TVP23C, NOL4, GSTZ1, KIF15, ENSG00000270316, NFU1, GLT8D1, TAP1, ZNF229, EVPL, CDH18, FRG1CP, AC091212.1,
TPCN2, TMPO-AS1, OR9G1, AC009570.1, MEF2A, UBXN10, ENSG00000251535, ENSG00000273784, CCPG1, RNU6-169P, SELL, LINC00385, MSX1, KRT78, NDUFB4P2, IMPG1, AC009654.1, DAGLB, TRAK1, REPS2, COPG1, LINC02641, RPS2P47, TM4SF19-AS1, UCHL5,
MIR3165, TM4SF4, SELENOOLP, AP4M1, LHCGR, ENSG00000249112, SLC71A3P, MICU2, SLC33A2, ENSG00000226853, ENSG00000245059, TGFB2, ADAM19, GPR183, ZBTB6, LOC124906551, MOCS2, NSMCE3, AC011498.6, ENSG00000178882, MAPK9, SBF1, SIVA1, SNHG15, EARS2,
AC005920.1, MTUS1, MIR6080, SHTN1, QSOX2, S100A7A, DPH1, DOCK7-DT, ENSG00000279031, ENSG00000280054, VAMP8, SLC25A6, ZNF654, DOK7, PRR12, CELF6, AC015712.7, NTRK2, ZNF597, COX6CP7, UTP4, ZC3H10, CRYZL2P-SEC16B, AL355994.3, ENSG00000259595,
MRPL39, PABPC4, OPRL1, CALHM3, PIK3C3, CEP192P1, SH3TC1, GHDC, ENSG00000272195, MIF4GD, ENSG00000279137, AS3MT, POTEF, SMIM22, AL157413.1, WDHD1, AP001363.2, ENSG00000264488, MAP4K3-DT, DHRS4L2, CSF3, OLR1, RAB5B, ANKRD39, ENSG00000273270,
ARMCX1, AL355472.3, HAPSTR1, NAA38, ENSG00000232874, H2BC10, SRRM3, ZNF773, SAMD4A, RAB3A, ENSG00000259603, PLXNC1-AS1, OLFML3, FAM193B, TTYH3, CC2D1A, SPATA20, EIF2B1, PAG1, AL022318.1, CCDC169, NHSL3, CASP2, KAZN, AL160290.1,
ENSG00000258754, MME, RECQL5, IQCK, RTN4IP1, ENSG00000237601, AC027031.2, CHD4, REEP5, AF111167.1, ZNF426-DT, C16orf95, SHD, AP001107.3, ENSG00000254979, RNU6-1300P, ENSG00000253186, ZNF70, TMEM59, AGR2, MTCH2, SEC11C, NDST3, LINC03036, SH3BGRL3,
FHL2, ENSG00000235944, IRAK2, TICRR, TMEM17, CYREN, COL21A1, ENSG00000255236, SERPINE2, TMEM209, PRMT3, IDH2, SLC25A32, LRRC4, TMTC4, ACSL1, ENSG00000250698, H3C12, LINC00838, GNPTAB, TAF9, ENSG00000271680, RAB11B-AS1, TMED10, GJB3,
AL162171.1, FTO, AC018690.1, AC138393.3, MIR6827, KLF6, KIF22, RNA5SP107, ERICH6, ANG, AC008443.4, DAB1-AS1, THOC7, AL357078.1, COA6, AF064860.1, EDEM1, AIFM2, POLRMT, BBS7-DT, ENSG00000267268, AC009120.5, HSP90AB1, RAD9A, ZNF684,
ENSG00000249312, NEK3, WDR90, ARHGEF2-AS2, MIR4285, PXDNL, SMC4, AHCTF1, AKAP10, LINC02614, SIDT1, STK11, SPATA31G1, MATCAP1, ZNF557, PAICS, P3H3, ENSG00000276991, MT-TK, ENSG00000237274, ENSG00000233684, TRPC1, ENSG00000245261, RPRD1A, C8orf76,
NIBAN2, NDUFA11, SPTLC1P1, GDPD5, FOXF2, MIR4530, ENSG00000237980, PIEZO1-AS1, ENSG00000245768, FHIP1A, NPM1, ARAP3, TPCN1, AGBL5, ENSG00000283151, CT62, ENSG00000261761, MTLN, AL157937.1, MTFR1L, NAGS, GLUD1P3, MIR4487, PPP5C, RAD21L1,
BEND5, TNNI3K, CFAP300, LONRF1, TMEM183A, GMPPB, AL365181.3, SMIM36, MDH2, BTG3, RFC3, ENSG00000270607, LRG1, AL513122.2, RANBP1, MLKL, EPHB6, G6PD, ALG12, NR6A1, ZNF586, AL121672.1, ANKRD7, ENSG00000258469, HMOX2,
RAET1E-AS1, AC084125.1, DYNC2H1, IP6K2, HSD17B7P2, FAM181B, KRTCAP3, ENSG00000280893, SUGP2, MIR3613, RNU6-107P, ENSG00000274265, ANKRD9, VHL, MIR4642, EFEMP1, LOC105370969, ENSG00000276003, R3HDM2-DT, POU3F2, ADRA2B, IFI35, IL6-AS1, KRT7-AS, MATN1-AS1,
LOC101929494, ENSG00000232756, MED6, AC127024.5, SNX9, LAX1, ENSG00000279901, PLEKHH3, CAGE1, AFTPH, CLIP2, DDX59-AS1, ANXA9, MIEN1, STOML1, RBM48, ENSG00000272162, AC023051.1, SLC28A3-AS1, CDYL-AS1, AC005614.1, GPATCH4, ANKK1, ENSG00000279431, MIR205HG,
ENSG00000254678, NRIP1, MYL7, SLC7A5P1, TXNIP, MIR1269B, SFRP1, LOC124900192, DLG4, SULT1A2, RAD50, ING4, FERMT1, NAV2-AS3, PRELID1, NPIPB8, PALM2AKAP2, NOL3, ENSG00000276528, ZNF548, AP3S1, VPS45, AIRE, ENSG00000224671, ARMCX5-GPRASP2,
NEO1, MROH2B, ANXA11, ENSG00000243877, FAHD2B, AL049796.1, TBL1XR1, ARHGAP11A, NCBP2AS2, LAMA2, BOP1, TLCD3B, HSPB8-AS1, TSPAN12, AC087289.2, DCP1A, TYW2, OCLN, DPP3, FOXP1, TGS1, AL035427.1, ENSG00000283000, LINC01485, ENSG00000226054,
ENSG00000271430, SELENOO, AC019197.1, ENSG00000249359, BICDL1, ODAD4, ILK, ENSG00000259319, RAD21-AS1, MIR302A

Factor: SMAD3 (SMAD family member 3)
